GO term: positive regulation of lyase activity
Species: Homo sapiens
Database: Gene Ontology annotations
Description: Any process that activates or increases the frequency, rate or extent of lyase activity, the catalysis of the cleavage of C-C, C-O, C-N and other bonds by other means than by hydrolysis or oxidation, or conversely adding a group to a double bond.
Identifier: GO:0051349
Synonyms: lyase activator; up regulation of lyase activity; up-regulation of lyase activity; upregulation of lyase activity
Parent terms: is a positive regulation of catalytic activity
Child terms with annotated genes: positive regulation of guanylate cyclase activity (1); positive regulation of adenylate cyclase activity (20)
Aspect: biological process
Evidence codes: IDA direct assay

Genes annotated directly (1):
- FXN (frataxin): involved in, IDA PMID:20053667

Further genes annotated to more specific terms (21):
- ACR (acrosin)
- ADCYAP1 (adenylate cyclase activating polypeptide 1)
- ADORA2B (adenosine A2b receptor)
- ADORA3 (adenosine A3 receptor)
- AVPR2 (arginine vasopressin receptor 2)
- CACNA1C (calcium voltage-gated channel subunit alpha1 C)
- CACNA1D (calcium voltage-gated channel subunit alpha1 D)
- CALCA (calcitonin related polypeptide alpha)
- CAP1 (cyclase associated actin cytoskeleton regulatory protein 1)
- CAP2 (cyclase associated actin cytoskeleton regulatory protein 2)
- CRHR1 (corticotropin releasing hormone receptor 1)
- DRD5 (dopamine receptor D5)
- EDNRA (endothelin receptor type A)
- GIPR (gastric inhibitory polypeptide receptor)
- GLP1R (glucagon like peptide 1 receptor)
- GNAS (GNAS complex locus)
- GUCA1A (guanylate cyclase activator 1A)
- ORAI1 (ORAI calcium release-activated calcium modulator 1)
- P2RY11 (purinergic receptor P2Y11)
- STIM1 (stromal interaction molecule 1)
- TMIGD3 (transmembrane and immunoglobulin domain containing 3)
